Organism: Homo sapiens
Source: Harmonizome dataset GeneRIF Biological Term Annotations
Set type: biological term
Association: gene-biological term associations from literature-supported statements describing functions of genes
Measurement: association by literature curation

Genes (41):
AKT1, NMNAT3, PTGS2, SIRT3, HSP90AA1, F3, SIRT5, CYP2S1, CDH2, PGF, TP53, NUDT12, CXCL8, CDKN1A, GJA1, HSPA4, HIF1A, CYP2E1, PDX1, IL1B, NMNAT1, BST1, NAMPT, SIRT1, NFE2L2,
ATP5PF, MMP2, CCN2, NQO2, NNMT, MT1E, AKR1B1, ALOX5AP, MYC, PPARGC1A, NAPRT, HRAS, NMNAT2, CISD1, PARP1, NOX5

Gene set: nicotinamide
A pyridinecarboxamide that is pyridine in which the hydrogen at position 3 is replaced by a carboxamide group. (Chemical Entities of Biological Interest Ontology, CHEBI_17154)
